TG(18:1(11Z)/18:1(11Z)/20:1(11Z))
Homo sapiens, Harmonizome dataset HMDB Metabolites of Enzymes

Link: http://www.hmdb.ca/metabolites/HMDB49263
Set type: metabolite
Association: protein-metabolite associations by manual literature curation
Measurement: association by literature curation

Genes (34):
- APOA1 (apolipoprotein A1)
- APOA4 (apolipoprotein A4)
- APOA5 (apolipoprotein A5)
- APOB (apolipoprotein B)
- APOC3 (apolipoprotein C3)
- APOE (apolipoprotein E)
- CD36 (CD36 molecule (CD36 blood group))
- CEL (carboxyl ester lipase)
- CES1 (carboxylesterase 1)
- CETP (cholesteryl ester transfer protein)
- CPT1A (carnitine palmitoyltransferase 1A)
- CPT1B (carnitine palmitoyltransferase 1B)
- CPT2 (carnitine palmitoyltransferase 2)
- DGAT1 (diacylglycerol O-acyltransferase 1)
- DGAT2 (diacylglycerol O-acyltransferase 2)
- LIPA (lipase A, lysosomal acid type)
- LIPC (lipase C, hepatic type)
- LIPE (lipase E, hormone sensitive type)
- LIPF (lipase F, gastric type)
- LIPG (lipase G, endothelial type)
- LPL (lipoprotein lipase)
- MGLL (monoglyceride lipase)
- MOGAT1 (monoacylglycerol O-acyltransferase 1)
- MOGAT2 (monoacylglycerol O-acyltransferase 2)
- MOGAT3 (monoacylglycerol O-acyltransferase 3)
- MTTP (microsomal triglyceride transfer protein)
- P4HB (prolyl 4-hydroxylase subunit beta)
- PLB1 (phospholipase B1)
- PNLIP (pancreatic lipase)
- PNLIPRP1 (pancreatic lipase related protein 1)
- PNLIPRP2 (pancreatic lipase related protein 2 (gene/pseudogene))
- PNPLA3 (patatin like domain 3, 1-acylglycerol-3-phosphate O-acyltransferase)
- PNPLA4 (patatin like domain 4, phospholipase and triacylglycerol lipase)
- SLC27A1 (solute carrier family 27 member 1)
